microRNA set: Yy1
Species: Mus musculus
Database: miEAA, TransmiR Transcription factors precursor

microRNAs (207):
mmu-mir-101a, mmu-mir-7654, mmu-mir-1291, mmu-mir-7668, mmu-mir-8094, mmu-mir-301a, mmu-mir-6947, mmu-mir-12193, mmu-mir-1894, mmu-mir-8093, mmu-mir-707, mmu-mir-1902, mmu-mir-3077, mmu-mir-709, mmu-mir-3064, mmu-mir-744, mmu-mir-7658, mmu-mir-718, mmu-mir-677, mmu-mir-206, mmu-mir-3076, mmu-mir-146b, mmu-mir-7041, mmu-mir-331, mmu-mir-7073,
mmu-mir-3083b, mmu-mir-1950, mmu-mir-128-1, mmu-mir-8108, mmu-mir-130c, mmu-mir-1271, mmu-mir-12194, mmu-mir-6902, mmu-mir-7669, mmu-mir-6933, mmu-mir-706, mmu-mir-6987, mmu-mir-320, mmu-mir-1963, mmu-mir-12187, mmu-mir-6926, mmu-mir-3057, mmu-mir-6898, mmu-mir-7682, mmu-mir-497b, mmu-mir-7667, mmu-mir-6910, mmu-let-7i, mmu-mir-702, mmu-mir-6984,
mmu-mir-362, mmu-mir-7067, mmu-mir-1198, mmu-mir-16-2, mmu-mir-6376, mmu-mir-33, mmu-mir-12202, mmu-mir-5621, mmu-mir-1960, mmu-mir-700, mmu-mir-219c, mmu-mir-3067, mmu-mir-686, mmu-mir-188, mmu-mir-200b, mmu-mir-7225, mmu-mir-3098, mmu-mir-695, mmu-mir-3099, mmu-mir-3092, mmu-mir-5132, mmu-mir-1893, mmu-mir-3569, mmu-mir-219a-1, mmu-mir-8092,
mmu-mir-1967, mmu-mir-5620, mmu-mir-6918, mmu-mir-7652, mmu-mir-7027, mmu-mir-6928, mmu-mir-15b, mmu-mir-6935, mmu-mir-301b, mmu-mir-6929, mmu-mir-12197, mmu-mir-5113, mmu-mir-6948, mmu-mir-3102, mmu-mir-134, mmu-mir-6946, mmu-mir-200c, mmu-mir-425, mmu-mir-32, mmu-mir-8107, mmu-mir-7069, mmu-mir-6236, mmu-mir-7090, mmu-mir-3473d, mmu-mir-762,
mmu-mir-688, mmu-mir-7070, mmu-mir-6966, mmu-mir-497a, mmu-mir-3094, mmu-mir-148b, mmu-mir-361, mmu-mir-6975, mmu-mir-3474, mmu-mir-6402, mmu-mir-200a, mmu-mir-7670, mmu-mir-6418, mmu-mir-7021, mmu-mir-7024, mmu-let-7g, mmu-mir-6932, mmu-mir-3068, mmu-mir-3535, mmu-mir-6399, mmu-mir-191, mmu-mir-500, mmu-let-7c-2, mmu-mir-6986, mmu-mir-3473e,
mmu-mir-330, mmu-mir-7017, mmu-mir-6955, mmu-mir-5104b, mmu-mir-7036a, mmu-mir-7038, mmu-mir-8102, mmu-mir-186, mmu-mir-343, mmu-let-7b, mmu-mir-7059, mmu-mir-1898, mmu-mir-874, mmu-mir-5125, mmu-mir-142b, mmu-mir-7083, mmu-mir-7660, mmu-mir-423, mmu-mir-1930, mmu-mir-7065, mmu-mir-7004, mmu-mir-6913, mmu-mir-7049, mmu-mir-429, mmu-mir-141,
mmu-mir-532, mmu-mir-6345, mmu-mir-704, mmu-mir-7006, mmu-mir-99b, mmu-mir-7046, mmu-mir-29c, mmu-mir-1947, mmu-mir-8112, mmu-mir-6897, mmu-mir-6371, mmu-mir-378a, mmu-mir-3085, mmu-mir-130a, mmu-mir-598, mmu-mir-7b, mmu-mir-7647, mmu-mir-1934, mmu-mir-101c, mmu-mir-6959, mmu-mir-3084-2, mmu-mir-6407, mmu-mir-153, mmu-mir-1956, mmu-mir-7075,
mmu-mir-721, mmu-mir-6958, mmu-mir-98, mmu-mir-7079, mmu-mir-1982, mmu-mir-501, mmu-mir-29b-2, mmu-let-7f-2, mmu-mir-30c-1, mmu-mir-6540, mmu-mir-6769b, mmu-mir-8115, mmu-mir-1951, mmu-mir-30e, mmu-mir-7051, mmu-mir-5618, mmu-mir-3113, mmu-mir-125a, mmu-mir-7054, mmu-mir-7082, mmu-mir-3082, mmu-mir-1843b, mmu-mir-142a, mmu-mir-7a-1, mmu-mir-130b,
mmu-mir-6400, mmu-mir-195a, mmu-mir-6908, mmu-mir-3572, mmu-mir-7237, mmu-mir-1192, mmu-mir-5121
